# phosphatase inhibitor activity

Organism: Aspergillus nidulans FGSC A4
Source: Gene Ontology annotations
Aspect: molecular function
Evidence codes: IBA biological aspect of ancestor

Binds to and stops, prevents or reduces the activity of a phosphatase.

Genes annotated directly (1):
- ANIA_01669 (prefoldin-like protein): enables, IBA

Further genes annotated to more specific terms (6):
- ANIA_01383 (endosulfine family protein)
- ANIA_05708 (uncharacterized protein)
- ANIA_01400 (PPP1R11/YPI1 family protein)
- ANIA_01382 (ICE2 family protein)
- ANIA_08234 (PP1-complex regulatory subunit GLC8)
- ANIA_04169 (putative telomere silencing protein Zds1)

Identifier: GO:0019212
Parent terms: is a enzyme inhibitor activity; is a phosphatase regulator activity
Child terms with annotated genes: protein phosphatase inhibitor activity (6)
